# Diplopia

Organism: Homo sapiens
Source: Human Phenotype Ontology gene annotations

Diplopia is a condition in which a single object is perceived as two images, it is also known as double vision.

Genes with this phenotype in their diseases (78):
- ABCB1 (ATP binding cassette subfamily B member 1): ENCEPHALOPATHY, ACUTE TRANSIENT (OMIM:620950, 1/1)
- ADPRS (ADP-ribosylserine hydrolase): neurodegeneration, childhood-onset, stress-induced, with variable ataxia and seizures (OMIM:618170, 1/11)
- AIP (AHR interacting HSP90 co-chaperone): Prolactinoma (ORPHA:2965, occasional)
- ANO10 (anoctamin 10): Adult-onset autosomal recessive cerebellar ataxia (ORPHA:284289, occasional)
- ATP1A2 (ATPase Na+/K+ transporting subunit alpha 2): Familial or sporadic hemiplegic migraine (ORPHA:569, frequent); migraine, familial hemiplegic, 2 (OMIM:602481)
- ATXN3 (ataxin 3): Machado-Joseph disease (OMIM:109150); Machado-Joseph disease type 1 (ORPHA:276238, frequent); Machado-Joseph disease type 3 (ORPHA:276244, frequent); 1 more
- CACNA1A (calcium voltage-gated channel subunit alpha1 A): episodic ataxia type 2 (OMIM:108500); Familial or sporadic hemiplegic migraine (ORPHA:569, frequent); Familial paroxysmal ataxia (ORPHA:97, frequent); 1 more
- CACNA1G (calcium voltage-gated channel subunit alpha1 G): Spinocerebellar ataxia type 42 (ORPHA:458803, occasional); spinocerebellar ataxia type 42 (OMIM:616795)
- CDH23 (cadherin related 23): Prolactinoma (ORPHA:2965, occasional); TSH-secreting pituitary adenoma (ORPHA:91347, occasional)
- DARS2 (aspartyl-tRNA synthetase 2, mitochondrial): Leukoencephalopathy with brain stem and spinal cord involvement-high lactate syndrome (ORPHA:137898, very rare)
- DKK1 (dickkopf Wnt signaling pathway inhibitor 1): Arnold-Chiari malformation type I (ORPHA:268882, occasional)
- DNAJC13 (DnaJ heat shock protein family (Hsp40) member C13): Hereditary late-onset Parkinson disease (ORPHA:411602, frequent)
- DNAJC6 (DnaJ heat shock protein family (Hsp40) member C6): Young-onset Parkinson disease (ORPHA:2828, very rare)
- EIF4G1 (eukaryotic translation initiation factor 4 gamma 1): Hereditary late-onset Parkinson disease (ORPHA:411602, frequent)
- ERCC2 (ERCC excision repair 2, TFIIH core complex helicase subunit): Xeroderma pigmentosum-Cockayne syndrome complex (ORPHA:220295, frequent)
- ERCC3 (ERCC excision repair 3, TFIIH core complex helicase subunit): Xeroderma pigmentosum-Cockayne syndrome complex (ORPHA:220295, frequent)
- ERCC4 (ERCC excision repair 4, endonuclease catalytic subunit): Xeroderma pigmentosum-Cockayne syndrome complex (ORPHA:220295, frequent)
- ERCC5 (ERCC excision repair 5, endonuclease): Xeroderma pigmentosum-Cockayne syndrome complex (ORPHA:220295, frequent)
- FGF14 (fibroblast growth factor 14): spinocerebellar ataxia 27B (OMIM:620174, 57/120)
- GBA1 (glucosylceramidase beta 1): Hereditary late-onset Parkinson disease (ORPHA:411602, frequent)
- GIGYF2 (GRB10 interacting GYF protein 2): Hereditary late-onset Parkinson disease (ORPHA:411602, frequent)
- GRK1 (G protein-coupled receptor kinase 1): Oguchi disease (ORPHA:75382, very rare)
- HLA-B (major histocompatibility complex, class I, B): Giant cell arteritis (ORPHA:397, occasional)
- HLA-DQB1 (major histocompatibility complex, class II, DQ beta 1): multiple sclerosis (OMIM:126200)
- HLA-DRB1 (major histocompatibility complex, class II, DR beta 1): Giant cell arteritis (ORPHA:397, occasional); multiple sclerosis (OMIM:126200)
- HTRA2 (HtrA serine peptidase 2): Young-onset Parkinson disease (ORPHA:2828, very rare)
- KCNA1 (potassium voltage-gated channel subfamily A member 1): Episodic ataxia type 1 (ORPHA:37612, frequent)
- KCND3 (potassium voltage-gated channel subfamily D member 3): Spinocerebellar ataxia type 19/22 (ORPHA:98772, occasional)
- LRRK2 (leucine rich repeat kinase 2): Hereditary late-onset Parkinson disease (ORPHA:411602, frequent); Young-onset Parkinson disease (ORPHA:2828, very rare)
- MAPT (microtubule associated protein tau): supranuclear palsy, progressive, 1 (OMIM:601104)
- MEN1 (menin 1): Prolactinoma (ORPHA:2965, occasional)
- MGME1 (mitochondrial genome maintenance exonuclease 1): Progressive external ophthalmoplegia-myopathy-emaciation syndrome (ORPHA:352447)
- MT-TL1 (mitochondrially encoded tRNA leucine 1 (UUA/G)): Mitochondrial DNA-related progressive external ophthalmoplegia (ORPHA:663)
- MT-TL2 (mitochondrially encoded tRNA leucine 2 (CUN)): Mitochondrial DNA-related progressive external ophthalmoplegia (ORPHA:663)
- MT-TN (mitochondrially encoded tRNA asparagine): Mitochondrial DNA-related progressive external ophthalmoplegia (ORPHA:663)
- MT-TS1 (mitochondrially encoded tRNA serine 1 (UCN)): Mitochondrial DNA-related progressive external ophthalmoplegia (ORPHA:663)
- MYO5A (myosin VA): Griscelli syndrome type 1 (ORPHA:79476, very frequent)
- NAB2 (NGFI-A binding protein 2): Solitary fibrous tumor (ORPHA:2126, very rare)
- NF2 (NF2, moesin-ezrin-radixin like (MERLIN) tumor suppressor): NF2-related schwannomatosis (OMIM:101000, 1/63); Full NF2-related schwannomatosis (ORPHA:637, occasional)
- NFKB2 (nuclear factor kappa B subunit 2): Deficiency in anterior pituitary function-variable immunodeficiency syndrome (ORPHA:293978, occasional)
- NOP56 (NOP56 ribonucleoprotein): Spinocerebellar ataxia type 36 (ORPHA:276198, very rare)
- NPTX1 (neuronal pentraxin 1): spinocerebellar ataxia 50 (OMIM:620158, 3/16)
- P4HA2 (prolyl 4-hydroxylase subunit alpha 2): Giant cell arteritis (ORPHA:397, occasional)
- PARK7 (Parkinsonism associated deglycase): Young-onset Parkinson disease (ORPHA:2828, very rare)
- PINK1 (PTEN induced kinase 1): Young-onset Parkinson disease (ORPHA:2828, very rare)
- PODXL (podocalyxin like): Young-onset Parkinson disease (ORPHA:2828, very rare)
- POLG (DNA polymerase gamma, catalytic subunit): progressive external ophthalmoplegia with mitochondrial DNA deletions, autosomal recessive 1 (OMIM:258450, 1/1); progressive external ophthalmoplegia with mitochondrial DNA deletions, autosomal dominant 1 (OMIM:157640, 1/2); mitochondrial DNA depletion syndrome 1 (OMIM:603041, 1/1)
- PRKN (parkin RBR E3 ubiquitin protein ligase): Young-onset Parkinson disease (ORPHA:2828, very rare)
- PRNP (prion protein (Kanno blood group)): fatal familial insomnia (OMIM:600072); Fatal familial insomnia (ORPHA:466, occasional)
- PRRT2 (proline rich transmembrane protein 2): Familial or sporadic hemiplegic migraine (ORPHA:569, frequent)
- PTPN22 (protein tyrosine phosphatase non-receptor type 22): Giant cell arteritis (ORPHA:397, occasional)
- RAB3A (RAB3A, member RAS oncogene family): Spinocerebellar ataxia 52 (OMIM:621535, 1/1)
- RFC4 (replication factor C subunit 4): Morimoto-Ryu-Malicdan neuromuscular syndrome (OMIM:621010, 1/1)
- RILPL1 (Rab interacting lysosomal protein like 1): oculopharyngodistal myopathy 4 (OMIM:619790, 1/2)
- RTN2 (reticulon 2): hereditary spastic paraplegia 12 (OMIM:604805, 1/3)
- SAG (S-antigen visual arrestin): Oguchi disease (ORPHA:75382, very rare)
- SAMD9L (sterile alpha motif domain containing 9 like): spinocerebellar ataxia 49 (OMIM:619806, 4/9)
- SCN1A (sodium voltage-gated channel alpha subunit 1): Familial or sporadic hemiplegic migraine (ORPHA:569, frequent)
- SCN4A (sodium voltage-gated channel alpha subunit 4): Myotonia fluctuans (ORPHA:99734, occasional)
- SDHA (succinate dehydrogenase complex flavoprotein subunit A): neurodegeneration with ataxia and late-onset optic atrophy (OMIM:619259, 2/2)
- SERPINI1 (serpin family I member 1): familial encephalopathy with neuroserpin inclusion bodies (OMIM:604218)
- SH3TC2 (SH3 domain and tetratricopeptide repeats 2): Charcot-Marie-Tooth disease type 4C (ORPHA:99949, occasional)
- SLC1A3 (solute carrier family 1 member 3): Episodic ataxia type 6 (ORPHA:209967, occasional); episodic ataxia type 6 (OMIM:612656)
- SLC2A1 (solute carrier family 2 member 1): dystonia 9 (OMIM:601042); Paroxysmal dystonic choreathetosis with episodic ataxia and spasticity (ORPHA:53583, frequent)
- SNCA (synuclein alpha): Hereditary late-onset Parkinson disease (ORPHA:411602, frequent); Young-onset Parkinson disease (ORPHA:2828, very rare)
- SPTBN2 (spectrin beta, non-erythrocytic 2): Spectrin-associated autosomal recessive cerebellar ataxia (ORPHA:352403, occasional)
- STAT6 (signal transducer and activator of transcription 6): Solitary fibrous tumor (ORPHA:2126, very rare)
- SYNJ1 (synaptojanin 1): Young-onset Parkinson disease (ORPHA:2828, very rare)
- TGFB1 (transforming growth factor beta 1): Camurati-Engelmann disease (OMIM:131300)
- TMEM240 (transmembrane protein 240): Spinocerebellar ataxia type 21 (ORPHA:98773, occasional)
- TOP3A (DNA topoisomerase III alpha): progressive external ophthalmoplegia with mitochondrial DNA deletions, autosomal recessive 5 (OMIM:618098, 1/1)
- TPP1 (tripeptidyl peptidase 1): autosomal recessive spinocerebellar ataxia 7 (OMIM:609270, 1/6); Childhood-onset autosomal recessive slowly progressive spinocerebellar ataxia (ORPHA:284324, frequent)
- TTC19 (tetratricopeptide repeat domain 19): mitochondrial complex III deficiency nuclear type 2 (OMIM:615157, 1/4)
- TTR (transthyretin): amyloidosis, hereditary systemic 1 (OMIM:105210, 1/4)
- TYMP (thymidine phosphorylase): mitochondrial DNA depletion syndrome 1 (OMIM:603041, 1/1)
- UCHL1 (ubiquitin C-terminal hydrolase L1): Young-onset Parkinson disease (ORPHA:2828, very rare)
- VPS13C (vacuolar protein sorting 13 homolog C): Young-onset Parkinson disease (ORPHA:2828, very rare)
- VPS35 (VPS35 retromer complex component): Hereditary late-onset Parkinson disease (ORPHA:411602, frequent)

Identifier: HP:0000651
Synonyms: Double vision
Parent terms: is a Abnormality of binocular vision
